Organism: Homo sapiens
Source: Enrichr
Each entry lists genes associated with a phenotype.

ATIC, SNRPN, ESCO2, SETBP1, ORC1, NDN, KAT6B, FGFR2 (Abnormality of the labia minora (HP:0012880))
INSR, SLC16A1, KCNJ11, ABCC8, GPC3, LBR, FAH, DIS3L2 (Pancreatic islet-cell hyperplasia (HP:0004510))
MRPL3, PC, PDHA1, PDHX, CA5A, FBXL4, MTO1, TMEM70 (Abnormality of alanine metabolism (HP:0010916))
MRPL3, PC, PDHA1, PDHX, CA5A, FBXL4, MTO1, TMEM70 (Abnormality of pyruvate family amino acid metabolism (HP:0010915))
GJA1, WNT5A, ROR2, HOXD13, RBBP8, H19, GATA1, RUNX2 (Short middle phalanx of the 5th finger (HP:0004220))
VANGL1, FUCA1, RPS19, FANCB, ROR2, FUZ, MNX1, POC1A (Aplasia/Hypoplasia of the sacrum (HP:0008517))
CLCN5, SLC2A2, ALPL, OCRL, SLC4A1, ATP7B, FGF23, PHEX (Osteomalacia (HP:0002749))
CTC1, GJB2, DKC1, KRT4, TERC, KRT16, TINF2, NOP10 (Oral leukoplakia (HP:0002745))
MRPL3, PC, PDHA1, PDHX, CA5A, FBXL4, MTO1, TMEM70 (Hyperalaninemia (HP:0003348))
RBP4, POMT1, SLC7A14, LAMA1, MERTK, POMGNT1, CTSD, RS1 (Retinal atrophy (HP:0001105))
SCNN1G, SLC26A3, SLC12A1, SCNN1B, SCNN1A, CLCNKB, NR3C2, KCNJ1 (Hyperactive renin-angiotensin system (HP:0000841))
SLC12A3, KCNJ10, CASR, SLC12A1, CYP11B2, CLCNKB, NR3C2, KCNJ1 (Increased circulating renin level (HP:0000848))
ACVR1, CANT1, NOG, SALL4, SETBP1, GDF5, PCNT, HOXA13 (Short 1st metacarpal (HP:0010034))
HOXA11, SRP72, TERC, TINF2, CD27, PALB2, NOP10, GATA2 (Aplastic anemia (HP:0001915))
MMP13, COMP, KIF22, EIF2AK3, COL9A3, RMRP, CHST3, MATN3 (Small epiphyses (HP:0010585))
GNPTAB, PSAP, GBA1, HEXA, GM2A, GNPTG, HEXB, MCOLN1 (Abnormality of liposaccharide metabolism (HP:0010968))
GNPTAB, PSAP, GBA1, HEXA, GM2A, GNPTG, HEXB, MCOLN1 (Abnormality of glycolipid metabolism (HP:0010969))
GNPTAB, PSAP, GBA1, HEXA, GM2A, GNPTG, HEXB, MCOLN1 (Abnormality of glycosphingolipid metabolism (HP:0004343))
EYA1, KMT2D, OFD1, SIX1, IRF6, GRHL3, KDM6A, TFAP2A (Lip pit (HP:0100267))
HSD11B2, KCNJ5, SCNN1G, AVPR2, SCNN1B, CYP11B1, CACNA1D, NR3C2 (Decreased circulating renin level (HP:0003351))
LMNA, GJA1, FGF10, LMBR1, MEGF8, FGFR3, BMPR1B, FGFR2 (Aplasia of the phalanges of the hand (HP:0009802))
ACVR1, CANT1, NOG, SALL4, SETBP1, GDF5, PCNT, HOXA13 (Aplasia/Hypoplasia of the 1st metacarpal (HP:0010026))
ATXN3, SPAST, ATXN2, ATXN10, CACNA1A, ATXN7, ATN1, ATXN1 (Genetic anticipation (HP:0003743))
FUCA1, CLN3, GLB1, NEU1, AGA, MAN2B1, LIPA, SLC17A5 (Vacuolated lymphocytes (HP:0001922))
DCAF17, SMARCAL1, SLC16A2, THRB, PAX8, SECISBP2, NKX2-1, TSHR (Thyroid-stimulating hormone excess (HP:0002925))
RYR1, STIM1, ACADVL, CAV3, PGAM2, PYGM, PHKA1, TRIM32 (Exercise-induced myalgia (HP:0003738))

Collection: Human Phenotype Ontology
